abnormality of the anterior fontanelle
Homo sapiens, Harmonizome dataset HPO Gene-Disease Associations

An abnormality of the anterior fontanelle, i.e., the cranial fontanelle that is located at the intersection of the coronal and sagittal sutures. (Human Phenotype Ontology, HP_0000236)

Link: http://compbio.charite.de/hpoweb/showterm?id=HP:0000236
Set type: phenotype
Association: gene-phenotype associations by mapping disease genes to disease phenotypes
Measurement: association by data aggregation

Genes (47):
SEC23A, ADAMTS2, PEX14, SOX9, COL11A1, ATP7A, FLNA, TSHB, ROR2, CTSK, AMER1, ORC1, ETFA, MMP2, KIF7, MED12, P3H1, FGFR2, TBCE, ETFDH, ARX, UBR1, PEX19, ATR, B3GLCT,
LRP2, SKI, CRTAP, ATP6V0A2, FAT4, FAM111A, ETFB, HRAS, RPS6KA3, WNT5A, RUNX2, MYCN, MASP1, DCHS1, COL1A1, PIEZO2, COL1A2, RNU4ATAC, ASPA, ANTXR1, BANF1, CREBBP
